Organism: Mus musculus
Source: Mouse Genome Informatics, Mammalian Phenotype annotations of single-gene genotypes

Genes whose perturbation gives this phenotype (1):
- Ssr1 (signal sequence receptor, alpha): Ssr1<Gt(ble-lacZl)16Brr>/Ssr1<Gt(ble-lacZl)16Brr> PMID:17015483

Further genes annotated to more specific terms (84):
- Adam19 (ADAM metallopeptidase domain 19)
- Aldh1a2 (aldehyde dehydrogenase family 1, subfamily A2)
- Ate1 (arginyltransferase 1)
- b2b1060Clo
- b2b1625Clo
- b2b1854Clo
- b2b1879Clo
- b2b1941Clo
- b2b2140Clo
- b2b243.1Clo
- b2b243Clo
- b2b2736.2Clo
- b2b2736Clo
- b2b2966Clo
- b2b3077Clo
- b2b3260Clo
- b2b540Clo
- b2b954Clo
- Bmpr2 (bone morphogenetic protein receptor type 2)
- Brd2 (bromodomain containing 2)
- Carm1 (coactivator-associated arginine methyltransferase 1)
- Cc2d2a (coiled-coil and C2 domain containing 2A)
- Ccp110 (centriolar coiled coil protein 110)
- Cert1 (ceramide transporter 1)
- Chrd (chordin)
- Chtop (chromatin target of PRMT1)
- Cited2 (Cbp/p300-interacting transactivator, with Glu/Asp-rich carboxy-terminal domain, 2)
- Cplane1 (ciliogenesis and planar polarity effector 1)
- Cplane2 (ciliogenesis and planar polarity effector 2)
- Dhx35 (DEAH-box helicase 35)
- Dock1 (dedicator of cytokinesis 1)
- Dvl2 (dishevelled segment polarity protein 2)
- Dvl3 (dishevelled segment polarity protein 3)
- Ece1 (endothelin converting enzyme 1)
- Ednra (endothelin receptor type A)
- Flna (filamin, alpha)
- Foxp1 (forkhead box P1)
- Fuz (fuzzy planar cell polarity protein)
- Gata3 (GATA binding protein 3)
- hlb549
- Hoxa3 (homeobox A3)
- Ift140 (intraflagellar transport 140)
- Ift88 (intraflagellar transport 88)
- Jun (Jun proto-oncogene, AP-1 transcription factor subunit)
- Lama5 (laminin, alpha 5)
- Lrp2 (low density lipoprotein receptor-related protein 2)
- Ltbp1 (latent transforming growth factor beta binding protein 1)
- Mecom (MDS1 and EVI1 complex locus)
- Meis2 (Meis homeobox 2)
- Morc2a (microrchidia 2A)
- Mosmo (modulator of smoothened)
- Mrtfb (myocardin related transcription factor B)
- Ndst1 (N-deacetylase/N-sulfotransferase (heparan glucosaminyl) 1)
- Nf1 (neurofibromin 1)
- Nrp1 (neuropilin 1)
- Ntf3 (neurotrophin 3)
- Nxn (nucleoredoxin)
- Parva (parvin, alpha)
- Pax3 (paired box 3)
- Pbx1 (pre B cell leukemia homeobox 1)
- Pcsk5 (proprotein convertase subtilisin/kexin type 5)
- Pcsk6 (proprotein convertase subtilisin/kexin type 6)
- Pierce1 (piercer of microtubule wall 1)
- Plxnd1 (plexin D1)
- Pnn (pinin)
- Psph (phosphoserine phosphatase)
- Ptcra (pre T cell antigen receptor alpha)
- Qsox1 (quiescin Q6 sulfhydryl oxidase 1)
- Rdh10 (retinol dehydrogenase 10 (all-trans))
- Rxra (retinoid X receptor alpha)
- Sema3c (sema domain, immunoglobulin domain (Ig), short basic domain, secreted, (semaphorin) 3C)
- Setd5 (SET domain containing 5)
- Sh3pxd2a (SH3 and PX domains 2A)
- Snx17 (sorting nexin 17)
- Sox11 (SRY (sex determining region Y)-box 11)
- Sox4 (SRY (sex determining region Y)-box 4)
- Ssr2 (signal sequence receptor, beta)
- Tab1 (TGF-beta activated kinase 1/MAP3K7 binding protein 1)
- Tbc1d32 (TBC1 domain family, member 32)
- Tbx1 (T-box 1)
- Tfap2a (transcription factor AP-2, alpha)
- Vegfa (vascular endothelial growth factor A)
- Wdpcp (WD repeat containing planar cell polarity effector)
- Wnt5a (WNT family member 5A)

Phenotype: aorticopulmonary septal defect
an abnormal communication in the septum between the aorta and pulmonary artery, resulting from incomplete separation of the common tube of the truncus arteriosus and the aorticopulmonary trunk
Identifier: MP:0010651
Synonyms: aortopulmonary septal defect; APSD
Parent terms: is a abnormal aorticopulmonary septum morphology
Child terms with annotated genes: persistent truncus arteriosus (84); aortopulmonary window (2); absent aorticopulmonary septum (1)
